cell cycle switching
Caenorhabditis elegans, Gene Ontology annotations

The process in which a cell switches cell cycle mode.

Identifier: GO:0060184
Parent terms: is a cell cycle process
Child terms with annotated genes: cell cycle switching, mitotic to meiotic cell cycle (5)
Aspect: biological process
Evidence codes: IMP mutant phenotype

Genes annotated directly (7):
- cif-1 (COP9/Signalosome and eIF3 complex-shared subunit 1): involved in, IMP PMID:12781129
- csn-1 (COP9 signalosome complex subunit 1): involved in, IMP PMID:12781129
- csn-2 (COP9 signalosome complex subunit 2): involved in, IMP PMID:12781129
- csn-3 (COP9 signalosome complex subunit 3): involved in, IMP PMID:12781129
- csn-4 (COP9 signalosome complex subunit 4): involved in, IMP PMID:12781129
- csn-5 (COP9 signalosome complex subunit 5): involved in, IMP PMID:12781129
- csn-6 (COP9 signalosome complex subunit 6): involved in, IMP PMID:12781129

Complexes and other annotated entities (1):
- COP9 signalosome complex: involved in, IMP PMID:12781129

Further genes annotated to more specific terms (5):
fbf-1 cye-1 cdk-2 him-17 mog-2
